APOBEC3B (apolipoprotein B mRNA editing enzyme catalytic subunit 3B) (part 2 of 2)
Homo sapiens, GTRD 20.06

Method: at least one ChIP-seq meta-cluster of the factor in the promoter, -1000 to +100 bp from the transcription start site

Bound genes, continued:
HERC3, HERC4, HERC5, HEXA, HEXA-AS1, HEXD, HGH1, HGS, HHAT, HIKESHI, HILPDA, HINT2, HIP1, HIPK1, HIPK1-AS1, HIPK2, HIRA, HIVEP1, HK1, HLA-DMA, HLA-DRB6, HLA-F, HLCS, HLTF, HLTF-AS1,
HM13, HMCN1, HMG20A, HMGB2, HMGB3P22, HMGCL, HMGCLL1, HMGCR, HMGN1, HMGN1P32, HMMR, HNRNPC, HNRNPF, HNRNPH1, HNRNPH2, HNRNPM, HOMER3, HORMAD1, HOXA1, HOXC-AS1, HOXC13-AS, HOXD1, HPGD, HPN, HPN-AS1,
HPS1, HPS3, HPS5, HR, HRH3, HRK, HS1BP3, HS3ST5, HSCB, HSD17B3, HSD17B4, HSD17B6, HSDL2, HSF1, HSF2BP, HSH2D, HSP90AA1, HSP90AB1, HSPA2, HSPA2-AS1, HSPA5, HSPA6, HSPB8, HTR3A, HTR7P1,
HUS1, IARS2P1, IBA57, IBA57-DT, ICAM3, ICE1, ID2, ID2-AS1, IDH1, IDH1-AS1, IDH3A, IDS, IDUA, IFFO2, IFRD1, IFT122, IFT140, IFT38, IFT52, IFT57, IFT74, IFT88, IGBP1C, IGF1R, IGF2BP1,
IGFLR1, IGHD3-3, IGHEP1, IGHV1-24, IGHV3-19, IGHV3-35, IGHVII-30-1, IGHVII-49-1, IGLV2-33, IGLVIV-53, IGSF3, IGSF9, IK, IKBKB, IKBKB-DT, IKBKG, IKZF4, IL10RA, IL15, IL15RA, IL17D, IL17RB, IL18R1, IL20, IL34,
IL4R, IL5, ILDR1, ILDR2, ILRUN-AS1, IMMT, IMP4, IMPACT, INAVA, ING3, ING5, INGX, INKA2, INKA2-AS1, INO80C, INO80E, INPP4B, INPP5A, INPP5D, INPP5E, INPPL1, INTS1, INTS13, INTS2, INTS3,
INTS5, INTU, IPO4, IQANK1, IQCK, IQGAP1, IQSEC1, IQSEC3P3, IRF2BP2, IRF3, IRF5, IRX4, ISG20, ISG20L2, ISLR2, IST1, ISYNA1, ITGA3, ITGA7, ITGA9-AS1, ITGAL, ITGB1BP1, ITGB2, ITGB4, ITGB5,
ITGB7, ITGB8, ITPK1, ITPR1-DT, JADE1, JAG1, JAK1, JAK2, JAKMIP3, JAM3, JARID2, JARID2-AS1, JRK, JTB, JTB-DT, JUND, JUP, KALRN, KANK1, KANSL3, KARS1, KASH5, KAT14, KAT2B, KAT5,
KAT6B, KATNIP, KAZALD1, KBTBD11-AS1, KCNA1, KCNB1, KCNC4, KCNC4-DT, KCND3, KCNG1, KCNG3, KCNH2, KCNH3, KCNH6, KCNIP2, KCNIP4, KCNJ8, KCNK1, KCNK12, KCNK15, KCNK2, KCNMB4, KCNS3, KCNV1, KCP,
KCTD1, KCTD11, KCTD15, KCTD21, KCTD9, KDELR1, KDM2A, KDM3A, KDM5B, KDM6B, KDM7A, KDM7A-DT, KDM8, KEAP1, KGD4, KHDC1, KHDC1-AS1, KHDRBS3, KHK, KHNYN, KIAA0513, KIAA1217, KIAA1549, KIAA1614, KIAA1671,
KIAA1958, KIAA2013P1, KIDINS220, KIF12, KIF16B, KIF20B, KIF21A, KIF22, KIFAP3, KIFC2, KISS1, KLC1, KLC2, KLF11, KLF15, KLF4, KLF7, KLHDC1, KLHDC10, KLHDC4, KLHL2, KLHL20, KLHL26, KLHL35, KLK13,
KLK4, KLK6, KMT2A, KMT2C, KMT2D, KMT2E, KMT5A, KMT5AP3, KNOP1, KPNA1, KPNA2, KPNA4, KPNA7, KRABD2, KREMEN1, KREMEN2, KRI1, KRIT1, KRR1, KRT15, KRT18P55, KRT18P61, KRT7, KRT7-AS, KRT79,
KRT8, KRT80, KRTAP10-5, KRTCAP2, KRTCAP3, KSR1, KYAT1, L1CAM, L2HGDH, LACTB, LAD1, LAMA3, LAMA5, LAMB1, LAMP1, LAMTOR2, LAMTOR3, LAMTOR4, LARGE2, LARP1, LARP4B, LARP4B-DT, LARP6, LASP1, LBHD1,
LCA5L, LCEP1, LCN8, LCP1, LDB1, LDB3, LDHD, LDLRAD4, LEFTY3P, LETMD1, LFNG, LGALS1, LGALS3BP, LGALS8, LGALSL, LGI4, LGR6, LHFPL2, LHFPL6, LHX4, LIAT1, LIG4, LIMD1, LIMD2, LIN52,
LINC-PINT, LINC00112, LINC00160, LINC00173, LINC00240, LINC00301, LINC00327, LINC00471, LINC00479, LINC00485, LINC00494, LINC00536, LINC00574, LINC00606, LINC00629, LINC00857, LINC00869, LINC00879, LINC00881, LINC00885, LINC00886, LINC00933, LINC00939, LINC00954, LINC00957,
LINC00964, LINC01016, LINC01072, LINC01082, LINC01115, LINC01126, LINC01159, LINC01231, LINC01254, LINC01258, LINC01260, LINC01270, LINC01271, LINC01273, LINC01275, LINC01342, LINC01376, LINC01431, LINC01484, LINC01555, LINC01569, LINC01607, LINC01639, LINC01656, LINC01671,
LINC01750, LINC01762, LINC01843, LINC01864, LINC01962, LINC01973, LINC01978, LINC02018, LINC02026, LINC02028, LINC02102, LINC02112, LINC02130, LINC02166, LINC02217, LINC02288, LINC02314, LINC02356, LINC02532, LINC02554, LINC02579, LINC02593, LINC02613, LINC02614, LINC02620,
LINC02652, LINC02658, LINC02674, LINC02747, LINC02753, LINC02764, LINC02777, LINC02846, LINC02851, LINC02868, LINC02901, LINC02950, LINC02958, LINC02980, LINC03052, LINGO1, LIPM, LITAF, LLGL2, LMAN2, LMBR1, LMCD1, LMF1, LMNA, LNC-LBCS,
LNCATV, LNP1, LNX2, LOC100129456, LOC100131496, LOC100287243, LOC100420127, LOC100420423, LOC100422528, LOC100506405, LOC100507250, LOC100996437, LOC100996660, LOC101927377, LOC101927468, LOC101927993, LOC101928796, LOC101929566, LOC101929657, LOC105370103, LOC105370777, LOC105370947, LOC105371022, LOC105371083, LOC105371430,
LOC105372321, LOC105372435, LOC105372480, LOC105372988, LOC105375303, LOC105375610, LOC105375781, LOC105376060, LOC105376292, LOC107984010, LOC107984643, LOC107985020, LOC107986277, LOC107986951, LOC124900275, LOC124900372, LOC124900379, LOC124900399, LOC124900463, LOC124900530, LOC124900560, LOC124902280, LOC124903031, LOC124903398, LOC124903852,
LOC124903956, LOC124904039, LOC124904411, LOC124904642, LOC124904695, LOC124904917, LOC124905119, LOC124906209, LOC124907725, LOC124907978, LOC127814295, LOC388282, LOC400627, LOC442427, LOC644335, LOC645967, LOC646012, LOC730098, LOH12CR2, LOXL1-AS1, LOXL3, LPAR2, LPIN3, LRCH1, LRFN4,
LRIG1, LRIG3, LRP10, LRP4-AS1, LRP5, LRP6, LRRC37A3, LRRC37A5P, LRRC4, LRRC40, LRRC45, LRRC49, LRRC52-AS1, LRRC58, LRRC61, LRRC63, LRRC7, LRRC71, LRRC8C, LRRC8E, LRRFIP1, LRRN1, LRSAM1, LRWD1, LSM14A,
LSM14B, LSS, LTB4R2, LTBP1, LTBP2, LTBP3, LTBP4, LUC7L, LUC7L2, LUCAT1, LUZP2, LY6D, LY6E, LY6L, LY6S-AS1, LYNX1, LYPD6B, LYRM2, LYSET, LYSMD1, MAB21L3, MAB21L4, MACIR, MACROD1, MACROH2A1,
MAD1L1, MAEL, MAF, MAF1, MAFK, MAG, MAGI3, MAHAC, MAK16, MALAT1, MALSU1, MAN2A2, MAN2C1, MANEAL, MANSC1, MAP1LC3B, MAP2, MAP2K3, MAP2K4, MAP2K6, MAP3K1, MAP3K10, MAP3K2, MAP3K2-DT, MAP3K3,
MAP3K4-AS1, MAP3K7, MAP3K8, MAP4K4, MAP7-AS1, MAPK1, MAPK15, MAPK1IP1L, MAPK3, MAPK6, MAPK6-DT, MAPK8IP3, MAPK9, MAPK9-DT, MAPKAP1, MAPKAPK2, MARCHF10, MARCHF10-DT, MARCHF7, MARK2P19, MARK3, MARS2, MAST2, MAST3, MATCAP1,
MATN2, MB, MB21D2, MBD4, MBD6, MBLAC2, MBNL1, MBOAT1, MBOAT7, MBTPS1, MBTPS2, MC1R, MCAM, MCCC1, MCF2L, MCF2L2, MCL1, MCM2, MCM4, MCM7, MCM8-AS1, MCM9, MCMDC2, MCOLN2, MCPH1-DT,
MCRIP2, MCRS1, MDGA2, MDH2, MDK, MDM4, MDN1, MEAK7, MECOM, MECP2, MED10, MED12L, MED13, MED14, MED17, MED22, MED24, MED26, MED30, MED31, MED4, MED6, MED9, MEF2A, MEF2C-AS1,
MEGF6, MEGF8, MEGF9, MEIS3P2, MELTF-AS1, MEMO1, MEN1, MESP1, MET, Metazoa_SRP, METTL1, METTL25, METTL25B, METTL26, METTL2B, METTL4, METTL8, METTL9, MEX3A, MFAP3, MFF, MFF-DT, MFGE8, MFSD1, MGA,
MGAT1, MGAT4A, MGAT4B, MGAT5, MGME1, MGMT, MGP, MGRN1, MGST2, MIA2, MIA2-AS1, MICAL1, MICAL2, MICB, MICOS10, MICOS10-DT, MIDEAS, MIDN, MIER1, MIF, MIGA2, MIMS1, MINDY4, MIPEPP3, MIR1301,
MIR1302-3, MIR149, MIR190B, MIR191, MIR193BHG, MIR194-2HG, MIR200C, MIR200CHG, MIR203A, MIR3122, MIR3143, MIR3158-2, MIR3168, MIR3178, MIR3188, MIR3195, MIR3197, MIR324, MIR3613, MIR3661, MIR3678, MIR375, MIR3929, MIR425, MIR4251,
MIR4322, MIR4328, MIR4434, MIR4470, MIR4482, MIR4507, MIR4513, MIR4515, MIR4530, MIR4538, MIR4539, MIR4634, MIR4638, MIR4664, MIR4685, MIR4692, MIR4756, MIR4757, MIR4774, MIR5087, MIR5093, MIR548AW, MIR550A1, MIR550A2, MIR550B1,
MIR550B2, MIR5680, MIR5684, MIR5699, MIR5707, MIR602, MIR6070, MIR615, MIR616, MIR6504, MIR6775, MIR6803, MIR6811, MIR6825, MIR6833, MIR7155, MIR7843, MIR9-1HG, MIR9-3HG, MIS18BP1, MISFA, MISP, MITD1, MKLN1, MKLN1-AS,
MLEC, MLKL, MLLT3, MLNR, MLPH, MLST8, MLXIP, MLXIPL, MMADHC, MMP16, MMP25, MNS1, MNT, MNX1, MOAP1, MOB1B, MOCS1, MOCS2, MOCS2-DT, MOCS3, MOK, MON1B, MORC1, MORF4L1, MOSPD3,
MPC1, MPC2, MPG, MPHOSPH10, MPHOSPH6, MPHOSPH9, MPIG6B, MPO, MPPE1, MPPED2, MPZL3, MRAS, MRC2, MRM2, MROH1, MROH5, MROH6, MROH8, MRPL11, MRPL13, MRPL15, MRPL24, MRPL30, MRPL32, MRPL33,
MRPL36, MRPL38, MRPL4, MRPL41, MRPL43, MRPL44, MRPL51, MRPL54, MRPL55, MRPL57, MRPL57P1, MRPL57P7, MRPS14, MRPS24, MRPS25, MRPS27, MRPS28, MRPS30, MRPS30-DT, MRPS33, MRPS9, MRS2, MRTFB, MSH5, MSI1,
MSI2, MSL1, MSL2, MSRA, MSRB1, MSRB3, MT-ND6, MT-TE, MT-TT, MT1M, MTA1, MTA2, MTA3, MTAP, MTATP6P14, MTBP, MTCO3P12, MTDH, MTDHP1, MTERF2, MTFR1L, MTG1, MTHFD1, MTHFD1L, MTHFD2L,
MTHFR, MTHFS, MTMR4, MTRES1, MTRF1, MTRFR, MTSS1, MTUS1, MTUS1-DT, MTUS2, MTX1, MUC1, MUC12, MUC5B, MUC6, MUL1, MVB12B, MVD, MYADM, MYBL1, MYBL2, MYBPC2, MYCBP, MYD88, MYEF2,
MYEOV, MYG1, MYH10, MYL12-AS1, MYL12A, MYL12B, MYL6, MYL6B-AS1, MYLIP, MYO10, MYO15B, MYO18A, MYO19, MYO5A, MYO5C, MYO9A, MYRF, MYZAP, MZF1, MZT2A, N4BP2, NAA40, NAA50, NAA50P2, NAA60,
NAB2, NABP2, NACA2, NACA4P, NADK, NADK2, NADSYN1, NAGK, NAGPA, NAGPA-AS1, NAIF1, NANP, NANS, NAP1L4, NAPEPLD, NARS2, NAT10, NAT9, NAV1, NAXE, NBEAL1, NBPF1, NBPF11, NBPF12, NBPF15,
NBPF19, NBPF25P, NBPF26, NBPF3, NBR1, NCALD, NCAM2, NCAPD2, NCAPG, NCAPG2, NCAPH, NCBP1, NCEH1, NCF2, NCKAP1L, NCMAP, NCOA1, NCOA3, NCOA4, NCOA6, NCOR1, NCOR2, NCS1, NDC80, NDE1,
NDOR1, NDRG1, NDRG2, NDUFA13, NDUFA2, NDUFA3, NDUFAF3, NDUFAF4, NDUFAF6, NDUFAF7, NDUFAF8, NDUFB1, NDUFB10, NDUFB2-AS1, NDUFB7, NDUFB9, NDUFS2, NDUFS3, NDUFS6, NDUFV1, NDUFV1-DT, NDUFV2, NDUFV2-AS1, NDUFV3, NEAT1,
NECAB2, NECAB3, NECTIN2, NECTIN3, NECTIN4, NEDD8, NEIL1, NEIL2, NEK1, NEK3, NEK4, NEK5, NEK6, NEK9, NELFA, NELFB, NELFCD, NELFE, NEMP1, NENFP3, NEO1, NEPRO-AS1, NET1, NEURL2, NEURL3,
NFASC, NFATC2, NFATC4, NFE2L1, NFE2L2, NFIL3, NFKB2, NFKBIA, NFKBIZ, NFRKB, NFYC, NGEF, NGFR, NGLY1, NHEJ1, NHERF2, NHLRC1, NHLRC3, NHP2, NHSL1, NIBAN2, NICOL1, NIN, NINJ1, NINL,
NIP7, NIPAL1, NIPAL4, NIPSNAP1, NIPSNAP2, NIPSNAP3B, NIT1, NKAIN3, NKAIN4, NKD2, NKILA, NKTR, NKX2-1, NLGN2, NLK, NMD3, NME2, NMNAT3, NMRAL1, NMT1, NMT2, NOB1, NOC4L, NOD1, NOL3,
NOL4L, NOL8, NOM1, NOP14, NOP35P1, NOS3, NOX5, NOXA1, NPAS3, NPC1, NPC2, NPHP1, NPHS1, NPHS2, NPIPB2, NPRL3, NPTX1, NPY5R, NQO2, NQO2-AS1, NR0B2, NR1D1, NR1D2, NR1H3, NR1I2,
NR2C1, NR3C1, NR3C2, NR4A1, NRBP2, NRCAM, NRG4, NRP1, NRXN2, NSD1, NSD2, NSFL1C, NSL1, NSMAF, NSMCE1, NSUN3, NT5C, NT5DC3, NT5DC4, NT5M, NTAN1, NTF4, NTHL1, NTM-AS3, NTMT1,
NTN4, NTNG2, NTRK2, NUB1, NUBP2, NUBPL, NUCB2, NUCLEOLIN, NUDCD1, NUDCD2, NUDCD3, NUDT1, NUDT22, NUDT3, NUDT4, NUDT7, NUF2, NUFIP1, NUMA1, NUP107, NUP188, NUP42, NUP58, NUP85, NUTF2,
NXF1, NXPH4, NYAP1, OAZ1, OCEL1, OCIAD1, OCIAD2, ODAD1, ODAD3, ODF1, ODF2, OFD1, OGFOD3, OGFR, OIP5-AS1, OLA1, ONECUT1, OPALIN, OR7E14P, ORAI2, ORC5, ORMDL2, ORMDL3, OS9, OSBPL11,
OSBPL1A, OSBPL8, OSCAR, OSER1, OSER1-DT, OSGEP, OSGIN2, OSR2, OTOF, OTOP1, OTOP2, OTUB1, OTUD1, OTUD3, OTUD7B, OTULINL, OVOL1, OVOL2, OXA1L, OXA1L-DT, OXLD1, OXNAD1, OXSM, OXTR, P2RX7,
P2RY2, P2RY6, P3H3, P3H4, PA2G4, PABPC1L, PACRG-AS1, PACS1, PACS2, PACSIN1, PACSIN3, PAEP, PAFAH1B2, PAH, PAK1, PALM, PAM, PAM16, PAPLN, PAPOLB, PAQR3, PAQR4, PARD3, PARD3B, PARD6A,
PARD6B, PARK7, PARN, PARP1, PARP16, PARP2, PARP6, PARP8, PARVA, PATJ, PATL2, PAX8-AS1, PAX9, PAXIP1, PAXIP1-DT, PBX1, PC, PCAT7, PCBD1, PCBP1-AS1, PCBP2, PCBP3, PCDH1, PCDH12, PCDH9,
PCDHAC1, PCED1B, PCED1B-AS1, PCGF1, PCGF3, PCK2, PCLAF, PCMTD2, PCNX1, PCNX3, PCNX4, PCNX4-DT, PCOLCE, PCSK1, PCTP, PCYT1A, PCYT2, PDCD2, PDCD2L, PDCD6IP, PDE1B, PDE2A, PDE2A-AS1, PDE4D, PDE4D-AS1,
PDE4DIPP6, PDE6D, PDE7B-AS1, PDE9A, PDGFA, PDGFB, PDHB, PDIA6, PDK4, PDLIM2, PDLIM3, PDXDC1, PDXK, PDZD7, PDZK1, PEA15, PEAK1, PECAM1, PEDS1, PEDS1-UBE2V1, PEG13, PELI3, PEMT, PERP, PES1,
PET117, PEX11B, PEX14, PEX16, PEX26, PFDN1, PFDN2, PFDN4, PFDN5, PFKFB2, PFKFB3, PFKFB3-AS1, PFKP, PFKP-DT, PFN1, PFN2, PFN4, PGAM1, PGAP2, PGBD2, PGD, PGF, PGGHG, PGLYRP2, PGM5P3-AS1,
PGP, PGRMC2, PHAX, PHB1, PHF19, PHF2, PHF20L1, PHF5A, PHLDA2, PHLDA3, PHLDB1, PHLDB3, PHLPP2, PHOSPHO1, PHPT1, PHYH, PIAS3, PICALM, PIEZO1, PIGC, PIGT, PIGW, PIH1D1, PIK3AP1, PIK3R3,
PIK3R5, PIK3R5-DT, PIKFYVE, PIP4K2A, PIP5K1A, PIP5KL1, PISD, PITHD1, PITPNC1, PITPNM1, PITPNM2, PITRM1, PITX1, PITX1-AS1, PIWIL4, PKD1L2, PKD2L2, PKIB, PKM, PKMYT1, PKN1, PKP3, PKP4-AS1, PLA2G4E-AS1, PLA2G6,
PLA2G7, PLAA, PLAAT3, PLAC1, PLAC9, PLB1, PLCB4, PLCD1, PLCG1, PLD1, PLD6, PLEC, PLEK2, PLEKHA1, PLEKHA6, PLEKHA7, PLEKHD1, PLEKHG4, PLEKHG5, PLEKHG6, PLEKHM1P1, PLEKHM3, PLEKHO1, PLEKHO2, PLIN2,
PLK1, PLOD1, PLOD3, PLPP6, PLPPR2, PLSCR2, PLTP, PLXDC1, PLXNA4, PLXNB1, PLXNB2, PLXNB3, PMEL, PMEPA1, PML, PMPCA, PMS2, PMS2CL, PMS2P4, PNKD, PNKP, PNP, PNPLA2, PNPLA7, PODNL1,
PODXL2, POFUT2, POFUT3, POGLUT1, POGZ, POLD1, POLD4, POLDIP2, POLE, POLE2, POLE3, POLG, POLG-DT, POLG2, POLM, POLR1B, POLR1F, POLR1G, POLR2G, POLR2H, POLR3G, POM121C, POMT2, POP5, POPDC3,
POR, POU2F3, POU6F1, PPA2, PPARG, PPCDC, PPDPF, PPFIA3, PPFIA4, PPIAP48, PPIH, PPL, PPM1H, PPM1M, PPM1N, PPME1, PPP1CA, PPP1R11, PPP1R12A, PPP1R12A-AS1, PPP1R13B, PPP1R13L, PPP1R14B, PPP1R14B-AS1, PPP1R15A,
PPP1R16A, PPP1R18, PPP1R1A, PPP1R26, PPP1R3C, PPP1R3E, PPP1R3F, PPP1R9B, PPP2CA, PPP2CB, PPP2R1B, PPP2R3A, PPP2R3B, PPP2R5B, PPP2R5C, PPP2R5E, PPP4C, PPP4R1, PPP4R3A, PPP4R3B, PPP4R3B-DT, PPWD1, PRC1, PRC1-AS1, PRCP,
PRDM10, PRDM10-DT, PRDM15, PRDM2, PRDX4, PRDX6, PRELID1, PRELID3A, PREX1, PRICKLE2, PRIM1, PRIM2, PRKACA, PRKAG2, PRKAR1A, PRKAR1B, PRKAR2B, PRKCD, PRKCE, PRKCH, PRKCSH, PRKD3, PRKD3-DT, PRKDC, PRKRIP1,
PRMT1, PRND, PROB1, PROCA1, PRODHLP, PROS1, PROSER1, PROSER2, PROSER2-AS1, PRPF4, PRPF40B, PRPH, PRPH2, PRPSAP1, PRR11, PRR12, PRR14, PRR14L, PRR15L, PRR29, PRRC1, PRRC2A, PRRT1B, PRRT2, PRRT4,
PRSS22, PRSS23, PRSS27, PRSS37, PRSS56, PRUNE1, PRUNE2, PRXL2A, PRXL2C, PSCA, PSD2-AS1, PSKH2, PSMA1, PSMA2, PSMA3-AS1, PSMA6, PSMA7, PSMB6, PSMB7, PSMC5, PSMC6, PSMD10, PSMD11, PSMD12, PSMD4,
PSMD6, PSME1, PSME2, PSMG1, PSMG2, PSMG3, PSMG3-AS1, PSRC1, PSTK, PTAR1, PTBP3, PTCD1, PTCSC2, PTGER4, PTGES2, PTGES2-DT, PTGR1, PTGS2, PTK2, PTMA, PTP4A2, PTP4A3, PTPN11, PTPN18, PTPN2,
PTPN21, PTPN22, PTPN5, PTPRB, PTPRE, PTPRG-AS1, PTPRH, PTPRJ, PTPRU, PTTG1, PTTG1IP, PUM2, PURG, PVALEF, PVR, PVT1, PWP1, PWWP2A, PWWP2B, PXDC1, PXDN, PXMP2, PXN, PXN-AS1, PXYLP1,
PYCR3, PYGB, PYGO1, PYGO2, PYROXD2, QDPR, QSOX1, QTGAL, RAB11B, RAB11B-AS1, RAB11FIP3, RAB17, RAB17-DT, RAB19, RAB1B, RAB22A, RAB24, RAB25, RAB26, RAB27B, RAB32, RAB43, RAB5A, RAB6A, RAB6B,
RAB7B, RABAC1, RABEP1, RABGAP1, RABGAP1L, RAC1, RAD18, RAD21, RAD21-AS1, RAD21L1, RAD23A, RAD23B, RAD50, RAD52, RAD9A, RAD9B, RADIL, RAE1, RAET1K, RAG1, RAI1, RALA, RALB, RALGAPA1P1, RALGPS2,
RALY, RANBP1, RANGAP1, RAPGEF2, RAPGEF6, RAPGEFL1, RAPSN, RARA, RARG, RASA3, RASAL1, RASGEF1C, RASGRF1, RASGRP2, RASIP1, RASL10B, RASSF3, RASSF3-AS1, RASSF5, RASSF8, RASSF8-AS1, RAVER1, RBBP5, RBBP6, RBBP8,
RBBP9, RBL2, RBM12, RBM15, RBM15-AS1, RBM20, RBM23, RBM25, RBM33-DT, RBM42, RBM47-AS1, RBM4B, RBM6, RBM7, RBMS1, RBP1, RBP7, RBPJL, RBPMS, RBSN, RC3H1, RC3H1-DT, RCAN1, RCC1L, RCE1,
RCHY1, RCOR3, RDH10, RDX, RECQL4, RECQL5, REEP1, RELA, REN, REPIN1, RESF1, RESP18, RET, RETREG1, RETREG2, REV1, REX1BD, REXO2, REXO4, REXO5, RFESD, RFKP2, RFWD3, RFX1, RFX5,
RFX5-AS1, RGCC, RGL1, RGL3, RGMA, RGP1, RGS10, RGS11, RGS16, RGS19, RGS20, RGS22, RGS3, RGS5, RGS9, RHBDD1, RHBDD2, RHBDF2, RHCG, RHEB, RHOBTB3, RHOC, RHOH, RHOQ, RHOT2,
RHPN1, RHPN1-AS1, RHPN2, RIDAP1, RILP, RIMOC1, RIMS4, RIOK3, RIPK4, RIPOR1, RLIG1, RLIMP3, RMDN2, RMDN3, RMND5B, RMP24, RMP64, RN7SKP114, RN7SKP231, RN7SKP59, RN7SL2, RN7SL211P, RN7SL326P, RN7SL346P, RN7SL356P,
RN7SL381P, RN7SL448P, RN7SL685P, RN7SL737P, RNA5SP155, RNA5SP160, RNA5SP74, RNASE11, RNASE4, RNASEH2A, RND3, RNF10, RNF130, RNF139, RNF139-DT, RNF14, RNF144A, RNF157, RNF166, RNF168, RNF170, RNF180, RNF183, RNF19A, RNF207,
RNF208, RNF212, RNF213, RNF215, RNF216, RNF224, RNF225, RNF26, RNF31, RNF34, RNF38, RNF4, RNF40, RNF41, RNF43, RNF44, RNF6, RNFT1, RNFT1-DT, RNH1, RNMT, RNPS1, RNU1-108P, RNU1-123P, RNU1-125P,
RNU1-151P, RNU2-10P, RNU2-8P, RNU5F-2P, RNU6-1013P, RNU6-1105P, RNU6-1158P, RNU6-1273P, RNU6-180P, RNU6-2, RNU6-243P, RNU6-490P, RNU6-563P, RNU6-7, RNU6-709P, RNU6-813P, RNU7-195P, RNU7-30P, RNU7-54P, RNVU1-1, RNVU1-2, RNVU1-21, RNVU1-26, RNVU1-27, RNVU1-2A,
RNVU1-3, RNVU1-6, ROBO3, ROCK1P1, ROM1, ROR2, RORC, RP9, RP9P, RPF2, RPGRIP1, RPH3AL, RPL12, RPL12P3, RPL13, RPL14, RPL18AP16, RPL21, RPL23AP41, RPL23AP5, RPL23AP79, RPL26L1, RPL26L1-AS1, RPL27A, RPL30,
RPL32, RPL35, RPL36AP21, RPL36AP46, RPL38, RPL3P4, RPL6, RPL7, RPL7A, RPL7AP8, RPL7P30, RPL8, RPLP0, RPP25, RPPH1, RPRD2, RPS15A, RPS15AP29, RPS17, RPS2, RPS20, RPS23, RPS27L, RPS4X, RPS6,
RPS6KA2, RPS6KB1, RPS6KB2, RPS6KL1, RPS6P9, RPTOR, RPUSD2, RPUSD3, RRAD, RRAGC-DT, RRAS, RRM2, RRN3, RRP1, RRP12, RRP15, RRP1B, RRP36, RRP7A, RRP7BP, RSAD1, RSAD2, RSRC1, RTEL1, RTF2,
RTKN, RTL10, RTN2, RUBCN, RUBCNL, RUFY1, RUNX1T1, RUSC1, RXRB, RYK, S100A10, S100A11, S100A2, S100A4, SAAL1, SACK1A, SACK1E, SACK1H, SACM1L, SAE1, SALL4, SAMD11, SAMD13, SAMD14, SAMD8,
SANBR, SAP130, SAP30BP, SAR1A, SARNP, SARS2, SAT2, SATB1, SAXO4, SBDS, SBF1, SBNO1, SBNO1-AS1, SBSN, SCAANT1, SCAF11, SCAF4, SCAMP2, SCAMP4, SCAMP5, SCAND1, SCARB1, SCARB2, SCARNA2, SCD,
SCFD2, SCGB1D2, SCIN, SCLT1, SCMH1-DT, SCN4A, SCN4B, SCN8A, SCNN1A, SCNN1B, SCNN1G, SCPEP1, SCTR, SCUBE2, SCYL1, SDC2, SDF2, SDF2L1, SDHA, SDHAF1, SDHAF2, SDHAP2, SDHAP4, SDK2, SDR16C5,
SDR39U1, SDSL, SEC14L1, SEC14L2, SEC14L5, SEC16A, SEC1P, SEC22C, SEC31A, SEC61A1, SECISBP2, SEH1L, SELENBP1, SELENOM, SELENOW, SEM1, SEMA3B, SEMA3C, SEMA3F, SEMA4A, SEMA4B, SEMA4C, SEMA4D, SEMA4G, SEMA5B,
SEMA6B, SENP5, SENP8, SEPTIN1, SEPTIN9, SERGEF, SERINC5, SERPINA1, SERPINA11, SERPINB9, SERPINC1, SERTAD2, SESN1, SETBP1, SETBP1-DT, SETD2, SETD5, SETD6, SETDB1, SETDB2, SETMAR, SEZ6L2, SF3A1, SFI1, SFSWAP,
SFT2D3, SFXN3, SFXN4, SFXN5, SGK1, SGK3, SGO1, SGPL1, SGSH, SGSM3, SH2B1, SH2B2, SH2B3, SH2D3C, SH2D7, SH3BGR, SH3BP1, SH3BP2, SH3BP5, SH3BP5-AS1, SH3GLB2, SH3PXD2B, SH3RF1, SH3TC1, SH3YL1,
SHARPIN, SHB, SHBG, SHCBP1L, SHE, SHISA5, SHISA9, SHLD2, SHLD3, SHTN1, SIDT1, SIDT2, SIGIRR, SIKE1, SIMC1, SIPA1L1, SIPA1L3, SIRT1, SIRT7, SIX2, SKA1, SKA2, SKA3, SKIL, SKP2,
SLA, SLBP, SLC10A3, SLC11A2, SLC12A4, SLC12A5, SLC12A5-AS1, SLC12A8, SLC12A9, SLC12A9-AS1, SLC13A3, SLC15A3, SLC16A3, SLC16A5, SLC17A3, SLC17A9, SLC18B1, SLC19A1, SLC19A2, SLC19A3, SLC1A2, SLC1A2-AS2, SLC1A5, SLC22A11, SLC22A15,
SLC22A23, SLC22A4, SLC24A3, SLC25A16, SLC25A19, SLC25A21, SLC25A22, SLC25A24, SLC25A25, SLC25A26, SLC25A3, SLC25A30, SLC25A32, SLC25A36, SLC25A37, SLC25A42, SLC25A45, SLC25A5, SLC25A5-AS1, SLC26A1, SLC26A11, SLC27A2, SLC27A4, SLC27A5, SLC28A3,
SLC29A1, SLC29A2, SLC2A1, SLC2A1-DT, SLC2A3, SLC2A9, SLC30A3, SLC30A4, SLC30A5, SLC30A6, SLC30A6-DT, SLC30A8, SLC31A2, SLC33A2, SLC35A1, SLC35A4, SLC35A5, SLC35B2, SLC35C1, SLC35D4, SLC35H1, SLC37A1, SLC37A3, SLC38A1, SLC38A10,
SLC38A12, SLC39A13, SLC39A14, SLC39A7, SLC3A2, SLC41A1, SLC43A2, SLC44A2, SLC45A3, SLC45A4, SLC47A1, SLC49A3, SLC4A2, SLC4A8, SLC4A8-AS1, SLC51B, SLC52A2, SLC52A3, SLC5A6, SLC66A1, SLC66A1LP, SLC6A15, SLC6A9, SLC71A3P, SLC7A1,
SLC7A13, SLC7A5, SLC7A6, SLC7A8, SLC9A2, SLC9A5, SLC9A6, SLC9A8, SLC9B2, SLCO4A1, SLEAR, SLIRP, SLIT1, SLU7, SLURP1, SMAD3, SMAD6, SMAP1, SMARCA2, SMARCA4, SMARCAD1, SMARCAD1-DT, SMARCAL1, SMARCD1, SMARCD3,
SMC3, SMG1, SMG1P1, SMG1P3, SMG5, SMG8, SMIM12, SMIM2-AS1, SMIM20, SMIM35, SMIM7, SMNDC1, SMO, SMPD4BP, SMPDL3A, SMTN, SMURF1, SMURF2, SNAI3-AS1, SNAP23, SNAP47, SNAP91, SNAPC4, SNCA, SND1,
SNHG10, SNHG19, SNHG5, SNHG7, SNORA11B, SNORA14B, SNORA50C, SNORA78, SNORA7A, SNORD104, SNORD114-1, SNORD114-2, SNORD24, SNORD54, SNORD60, SNRK, SNRNP200, SNRNP25, SNRPD3, SNTB1, SNTB2, SNX10, SNX14, SNX17, SNX19,
SNX2, SNX21, SNX22, SNX25P1, SNX29, SNX3, SNX30, SNX33, SNX5, SNX7, SNX9, SOAT2, SOCS1, SOCS2, SOCS2-AS1, SOCS4, SORCS3, SORL1, SOWAHB, SOX9-AS1, SP3, SPA17, SPAG17, SPART, SPART-AS1,
SPATA13, SPATA17, SPATA20, SPATA24, SPATA33, SPATA4, SPATA6, SPATS2, SPCS3-AS1, SPDL1, SPECC1L, SPEF2, SPG21, SPHK1, SPIN1, SPINT1, SPINT1-AS1, SPIRE1, SPIRE2, SPMAP2, SPMIP8, SPNS2, SPO11, SPOCK2, SPOUT1,
SPPL2A, SPPL3, SPRED2, SPRED3, SPRY3, SPRY4, SPRYD3, SPSB3, SPTAN1, SPTB, SPTBN4, SPTLC1, SPTSSA, SPTSSB, SQOR, SQSTM1, SRD5A3, SREBF1, SREK1, SRGAP3, SRI, SRP9, SRPK1, SRPK2, SRPRB,
SRRM2, SRRM2-AS1, SRSF1, SRSF10, SRSF11, SRSF3, SRSF5, SRSF7, SRXN1, SS18L1, SSB, SSH1, SSH2, SSH3, SSNA1, SSPN, SSR3, SSR4P1, SSTR2, ST3GAL1, ST3GAL2, ST3GAL4, ST3GAL6, ST6GALNAC2, ST6GALNAC4,
ST6GALNAC6, ST8SIA4, STAG1-DT, STAG3L4, STAG3L5P, STAM2, STARD10, STARD13, STARD4, STAT1, STAT4-AS1, STAT6, STC2, STIP1, STK10, STK16, STK3, STK38L, STKLD1, STMN3, STON2, STOX2, STRBP, STRN3, STS,
STX11, STX1A, STX1B, STX4, STX5, STX5-DT, STX8, STXBP1, STXBP2, STXBP5L, STYXL1, SUCLA2, SUCLA2-AS1, SUCLG1, SUGP2, SULF2, SULT1A1, SULT1A2, SULT2B1, SULT6B1, SUMF2, SUMO3, SUN1, SUPT3H, SUPT4H1,
SUPT6H, SURF1, SURF2, SURF4, SURF6, SUV39H2, SVIL-AS1, SVIP, SVOP, SWI5, SYBU, SYCP1, SYK, SYN1, SYNCRIP, SYNE3-AS1, SYNE4, SYNGR2, SYNGR3, SYNJ2BP, SYNJ2BP-COX16, SYPL1, SYT1, SYT10, SYT12,
SYT7, SYT8, SYTL2, TAC1, TACC2, TACC3, TACR1-AS1, TADA3, TAF13, TAF1C, TAF1D, TAF2, TAF3, TAF4, TAF5, TAF8, TAFA2, TAFAZZIN, TAGLN2, TAMM41, TANC1, TANC2, TANGO6, TANK, TARBP2,
TARS2, TAS2R1, TASOR, TASOR2, TASP1, TATDN1, TATDN3, TAX1BP1-AS1, TBC1D10A, TBC1D14, TBC1D15, TBC1D19, TBC1D2, TBC1D22A, TBC1D31, TBC1D3P1-DHX40P1, TBC1D9B, TBCA, TBCD, TBKBP1, TBL1X, TBL1XR1, TBP, TBPL2, TBX1,
TBX2, TBX3, TBX4, TBXAS1, TCAF1, TCEA1, TCEA2, TCEAL2, TCEAL3, TCEANC, TCF25, TCF7L1, TCIRG1, TCP11L2, TCTA, TCTN1, TDG, TDP1, TDP2, TDRD10, TDRKH, TDRKH-AS1, TEAD1, TEAD2, TEAD4,
TEC, TECR, TEDC1, TEF, TEKT3, TEN1, TEN1-CDK3, TENM4, TENT2, TENT4A, TENT5A, TEP1, TEPSIN, TERT, TES, TESK1, TESMIN, TEX14, TEX2, TEX22, TEX38, TEX48, TFAM, TFAP2C, TFAP4,
TFEB, TFF1, TFF2, TFF3, TFG, TFPI2, TFR2, TFRC, TGFA, TGFB2, TGFB3, TGFBI, TGIF2, TH, THADA, THAP10, THAP11, THAP2, THAP6, THBS3, THBS3-AS1, THG1L, THOC3, THOC5, THOC7,
THOP1, THSD1, THSD4, THSD7A, THTPA, THUMPD2, THUMPD3, THUMPD3-AS1, TIAM1, TIAM1-AS1, TIGD1, TIGD3, TIGD4, TIGD7, TIMM29, TIMMDC1, TIMP2, TINAGL1, TINF2, TIPARP, TIPE2, TIPE3, TJP1, TKFC, TLCD3A,
TLCD3B, TLCD4, TLCD4-RWDD3, TLE4, TLK1, TLK2, TLL1, TM2D1, TM4SF18-AS1, TM4SF19-AS1, TM6SF1, TM7SF3, TM9SF1, TM9SF2, TMBIM4, TMC8, TMCC2, TMCO1, TMED10, TMED3, TMED7, TMED7-TICAM2, TMEM105, TMEM106B, TMEM109-DT,
TMEM11, TMEM11-DT, TMEM116, TMEM120A, TMEM120B, TMEM127, TMEM129, TMEM131, TMEM132A, TMEM132B, TMEM134, TMEM144, TMEM14B, TMEM14B-DT, TMEM150A, TMEM154, TMEM167B, TMEM167B-DT, TMEM168, TMEM179B, TMEM184A, TMEM184B, TMEM186, TMEM198, TMEM198B,
TMEM201, TMEM203, TMEM210, TMEM214, TMEM219, TMEM223, TMEM229B, TMEM243, TMEM250, TMEM253, TMEM260, TMEM266, TMEM267, TMEM272, TMEM35B, TMEM38A, TMEM39A, TMEM52, TMEM63B, TMEM63C, TMEM67, TMEM79, TMEM92, TMEM94, TMEM97,
TMEM9B, TMOD3, TMPOP2, TMPPE, TMPRSS12, TMPRSS3, TMPRSS6, TMSB4X, TMT1B, TMTC2, TMUB1, TNFRSF1A, TNFSF10, TNIP2, TNK2, TNKS2-DT, TNNC2, TNNT1, TNPO1, TNPO2, TNRC18, TNRC6A, TNRC6C, TNS1, TNS2,
TOLLIP, TOMM22, TOMM7, TOMM70, TOP1MT, TOP2B, TOP6BL, TOPBP1, TOR1A, TOR1AIP1, TOR3A, TOX2, TP53BP1, TP53BP2, TP53I11, TP53I13, TP53I3, TPD52, TPD52L2, TPI1, TPM1, TPM3, TPRA1, TPRG1, TPRKB,
TPRN, TPSAB1, TPSG1, TPT1, TRAF1, TRAF3, TRAF4, TRAF6, TRAF7, TRAPPC13, TRAPPC2, TRAPPC2L, TRAPPC6A, TRAPPC8, TRAPPC9, TRBV13, TRCR1, TRDD3, TRDMT1, TRHDE, TRIM11, TRIM13, TRIM16L, TRIM2, TRIM23,
TRIM25, TRIM29, TRIM36, TRIM37, TRIM41, TRIM45, TRIM46, TRIM47, TRIM52, TRIM56, TRIM6, TRIM6-TRIM34, TRIM65, TRIM69, TRIO, TRIP4, TRIP6, TRIQK, TRMO, TRMT2A, TRMT61B, TRMT9B, TROAP, TRPC3, TRPT1,
TRUB2, TSC1, TSC2, TSC22D1, TSC22D1-AS1, TSEN34, TSFM, TSGA10, TSNAXIP1, TSPAN14, TSPAN18, TSPAN2, TSPAN3, TSPAN31, TSPAN9, TSPEAR, TSR3, TSSK6, TSTD1, TSTD2, TTC12, TTC12-DT, TTC14, TTC14-DT, TTC16,
TTC21A, TTC21B, TTC23L-AS1, TTC29, TTC39A, TTC39A-AS1, TTC4, TTC5, TTC7A, TTC8, TTC9, TTC9-DT, TTLL4, TTLL6, TTLL9, TTYH3, TUBA1A, TUBA1C, TUBA4A, TUBB4B, TUBB6, TUBD1, TUBGCP2, TUBGCP3, TUFM,
TVP23B, TWF1, TWIST1, TWNK, TWSG1, TWSG1-DT, TXNDC11, TXNDC12, TXNDC15, TXNRD1, TYW2, U47924.2, UAP1L1, UBA2, UBAC1, UBAP1, UBAP1L, UBAP2, UBB, UBE2E2-DT, UBE2E3, UBE2G2, UBE2H, UBE2I, UBE2I-AS1,
UBE2L5, UBE2Q1, UBE2Q2, UBE2Q2P1, UBE2V1, UBE2V2, UBE3C, UBE3D, UBFD1, UBIAD1, UBL5, UBL7, UBL7-DT, UBN1, UBQLN1, UBQLN1-AS1, UBQLN4, UBTF, UBXN1, UCK1, UCKL1, UCP1, UCP2, UEVLD, UFD1-AS1,
UFM1, UFSP1, UGCG, UGT2B15, UHRF1, UICLM, UIMC1, ULK1, ULK3, UMODL1, UMPS, UNC119, UNC119B, UNC13D, UNC45A, UNC5A, UNC5B, UNC79, UNC80, UNKL, UPF1, UPF3A, UPK3A, UPP2, UQCC3,
UQCC6, UQCRFS1-DT, URAHP, URB1, URGCP, URGCP-MRPS24, USF2, USH1G, USP10, USP14, USP15, USP3, USP32, USP35, USP36, USP37, USP38, USP38-DT, USP39, USP43, USP44, USP45, USP53, USP7, USP8,
USP9X, UTP20, UTP3, UTRN, UTS2B, UVSSA, VAC14, VAMP3, VAMP4, VAMP7, VASN, VAV3, VCPKMT, VDR, VEGFA, VEGFB, VEPH1, VEZT, VGLL3, VGLL4, VILL, VIRMA, VIRMA-DT, VMA12, VMA22,
VMP1, VPS13A-AS1, VPS13B, VPS13B-DT, VPS25, VPS26C, VPS28, VPS29, VPS33A, VPS35L, VPS36, VPS37C, VPS45, VPS4A, VPS50, VPS51, VPS72, VPS8, VPS9D1, VRTN, VSIG10, VSIG2, VSTM2A, VTCN1, VWA2,
VWA3B, WASH6P, WASHC5, WBP4, WDHD1, WDR1, WDR11, WDR11-DT, WDR12, WDR17, WDR18, WDR38, WDR4, WDR41, WDR45B, WDR53, WDR54, WDR59, WDR62, WDR72, WDR74, WDR77, WDR81, WDR90, WDR91,
WDSUB1, WEE1, WFDC21P, WHR1, WIPF1, WIPI1, WNK2, WNT1, WNT16, WRAP73, WRN, WSB2, WTIP, WWC1, WWOX, WWP1, WWP1-AS1, WWP2, WWTR1, WWTR1-AS1, XAF1, XPA, XPOTP1, XRCC2, XRCC3,
XRCC5, XRN1, XXYLT1, XXYLT1-AS1, XYLT2, YBX1, YIF1A, YIF1B, YIPF1, YIPF2, YIPF4, YKT6, YOD1, YPEL1, YPEL5, YTHDC2, YTHDF1, YWHAB, YWHAQ, YWHAZ, YY1, YY1AP1, Y_RNA, Z98752.4, Z99572.1,
ZBED3-AS1, ZBTB1, ZBTB21, ZBTB25, ZBTB37, ZBTB38, ZBTB39, ZBTB45, ZBTB5, ZBTB7B, ZBTB9, ZC2HC1C, ZC3H12A, ZC3H14, ZC3H18, ZC3H4, ZC3H7A, ZC3HC1, ZCCHC10, ZCCHC14, ZCCHC2, ZCCHC8, ZCWPW2, ZDHHC11, ZDHHC11B,
ZDHHC14, ZDHHC17, ZDHHC21, ZDHHC22, ZDHHC23, ZDHHC5, ZDHHC7, ZER1, ZFAND1, ZFAND6, ZFAT, ZFC3H1, ZFHX2, ZFHX3, ZFP1, ZFP14, ZFP2, ZFP36L1, ZFP64, ZFP69, ZFP90, ZFPM1, ZFPM2, ZFX, ZFX-AS1,
ZFYVE26, ZFYVE28, ZFYVE9, ZHX1, ZHX1-C8orf76, ZHX2, ZHX3, ZIC1, ZIC4, ZKSCAN2, ZKSCAN2-DT, ZKSCAN5, ZKSCAN7, ZMAT3, ZMYM2, ZMYND8, ZNF101, ZNF106, ZNF114, ZNF12, ZNF140, ZNF142, ZNF148, ZNF16, ZNF165,
ZNF174, ZNF184, ZNF19, ZNF2, ZNF20, ZNF200, ZNF211, ZNF219, ZNF22-AS1, ZNF229, ZNF23, ZNF234, ZNF24, ZNF25-DT, ZNF250, ZNF251, ZNF267, ZNF271P, ZNF274, ZNF276, ZNF277, ZNF280B, ZNF280D, ZNF292, ZNF3,
ZNF30, ZNF300, ZNF316, ZNF319, ZNF331, ZNF333, ZNF334, ZNF337, ZNF337-AS1, ZNF354B, ZNF358, ZNF366, ZNF382, ZNF395, ZNF408, ZNF430, ZNF431, ZNF432, ZNF436-AS1, ZNF44, ZNF440, ZNF443, ZNF446, ZNF467, ZNF473CR,
ZNF48, ZNF488, ZNF490, ZNF491, ZNF493, ZNF500, ZNF511, ZNF511-PRAP1, ZNF514, ZNF517, ZNF524, ZNF526, ZNF527, ZNF529, ZNF529-AS1, ZNF540, ZNF548, ZNF552, ZNF563, ZNF569, ZNF56P, ZNF570, ZNF571-AS1, ZNF575, ZNF579,
ZNF581, ZNF587, ZNF609, ZNF618, ZNF621, ZNF622, ZNF627, ZNF639, ZNF646, ZNF652, ZNF664, ZNF668, ZNF669, ZNF672, ZNF675, ZNF684, ZNF687-AS1, ZNF688, ZNF696, ZNF704, ZNF710, ZNF724, ZNF726, ZNF740, ZNF746,
ZNF747-DT, ZNF75A, ZNF768, ZNF771, ZNF773, ZNF775, ZNF780B, ZNF782, ZNF785, ZNF787, ZNF790-AS1, ZNF791, ZNF792, ZNF799, ZNF800, ZNF804B, ZNF805, ZNF821, ZNF839, ZNF84, ZNF84-DT, ZNF850, ZNF850-DT, ZNG1A, ZNG1E,
ZNHIT1, ZNRF1, ZP1, ZSCAN16-AS1, ZSCAN2, ZSCAN21, ZSCAN30, ZSCAN32, ZSWIM3, ZSWIM4, ZWINT, ZYX
